Transcription factor: sem-2 (Transcription factor sem-2) (part 2 of 5)
Species: Caenorhabditis elegans
Database: TF2DNA, genes with a predicted binding site upstream

Predicted targets, continued:
cytb-5.1, cytb-5.2, cyy-1, D1005.2, D1005.4, D1005.6, D1007.3, D1007.4, D1007.8, D1007.9, D1014.2, D1014.4, D1022.2, D1022.3, D1022.4, D1022.5, D1022.9, D1025.1, D1025.10, D1025.11, D1037.1, D1044.4, D1044.5, D1044.7, D1046.2,
D1053.3, D1053.4, D1054.10, D1054.19, D1054.5, D1054.8, D1065.3, D1079.1, D1081.11, D1081.12, D1081.3, D1081.4, D1086.1, D1086.10, D1086.11, D1086.12, D1086.19, D1086.2, D1086.3, D1086.5, D1086.6, D1086.7, D1086.8, D1086.9, D2005.7,
D2007.2, D2007.3, D2021.4, D2023.3, D2024.10, D2024.4, D2030.11, D2030.12, D2030.2, D2030.3, D2030.8, D2045.5, D2045.7, D2045.9, D2062.4, D2062.5, D2063.1, D2085.7, D2092.10, D2096.10, D2096.11, D2096.12, D2096.13, D2096.5, D2096.6,
daam-1, daao-1, dab-1, dac-1, dach-1, daf-1, daf-10, daf-11, daf-12, daf-15, daf-18, daf-19, daf-25, daf-28, daf-31, daf-41, daf-6, daf-9, dagl-2, damt-1, dao-3, dao-4, dao-5, dao-6, dap-1,
dap-3, dars-1, dat-1, daz-1, dbd-11, dbd-12, dbd-13, dbd-16, dbd-17, dbd-18, dbd-19, dbd-3, dbd-4, dbd-5, dbd-6, dbd-7, dbd-9, dbl-1, dbt-1, dcaf-13, dcap-1, dcap-2, dcn-1, dct-1, dct-10,
dct-11, dct-12, dct-13, dct-14, dct-15, dct-16, dct-17, dct-18, dct-19, dct-6, dct-8, dct-9, ddb-1, ddl-2, ddl-3, ddn-1, ddn-2, ddn-3, ddo-1, ddo-2, ddo-3, ddp-1, ddr-2, ddx-10, ddx-17,
ddx-19, ddx-23, ddx-27, ddx-46, ddx-52, dec-7, decr-1.1, decr-1.2, decr-1.3, degl-1, degl-2, degt-1, del-1, del-10, del-2, del-4, del-6, del-8, del-9, delm-1, delm-2, denn-4, dep-1, deps-1, des-2,
dex-1, dgk-1, dgk-5, dgn-2, dgs-1, dgtr-1, DH11.2, DH11.5, dhc-1, dhc-3, dhcr-24, dhfr-1, dhgd-1, dhhc-1, dhhc-10, dhhc-11, dhhc-12, dhhc-13, dhhc-14, dhhc-2, dhhc-3, dhhc-4, dhhc-9, dhod-1, dhp-2,
dhps-1, dhrs-4, dhs-1, dhs-12, dhs-13, dhs-15, dhs-16, dhs-17, dhs-19, dhs-21, dhs-24, dhs-25, dhs-26, dhs-27, dhs-28, dhs-3, dhs-30, dhs-31, dhs-4, dhs-5, dhs-7, dhs-9, dhsl-4, dib-1, dig-1,
dim-1, din-1, dis-3, disl-2, div-1, djr-1.1, dkf-2, dlat-1, dlc-1, dlc-4, dlc-5, dld-1, dlhd-1, dli-1, dlk-1, dlst-1, dma-1, dmd-4, dmd-5, dmd-6, dml-1, dmsr-1, dmsr-10, dmsr-13, dmsr-14,
dmsr-15, dmsr-16, dmsr-3, dmsr-5, dmsr-6, dmsr-7, dmsr-8, dmsr-9, dna-2, dnbp-1, dnc-2, dnc-3, dnc-5, dnc-6, dnj-10, dnj-11, dnj-13, dnj-14, dnj-16, dnj-17, dnj-19, dnj-21, dnj-22, dnj-23, dnj-25,
dnj-26, dnj-27, dnj-28, dnj-3, dnj-4, dnj-7, dnj-8, dnj-9, dnpp-1, dnsn-1, dock-11, dod-17, dod-18, dod-19, dod-20, dod-22, dod-24, dog-1, dohh-1, dop-1, dop-2, dop-4, dop-5, dop-6, dos-1,
dos-2, dot-1.3, dot-1.5, doxa-1, dpf-2, dpf-3, dpf-4, dpf-6, dpff-1, dph-1, dph-3, dph-5, dph-7, dpl-1, dpm-1, dpm-3, dpr-1, dpsm-1, dpy-10, dpy-11, dpy-17, dpy-18, dpy-19, dpy-20, dpy-21,
dpy-22, dpy-23, dpy-26, dpy-28, dpy-30, dpy-31, dpy-4, dpy-6, dpy-7, dpyd-1, drap-1, drd-1, drd-10, drd-5, drn-1, dro-1, droe-8, drp-1, drr-1, dsbn-1, dsc-4, dsh-1, dsh-2, dsl-1, dsl-3,
dsl-4, dsl-5, duo-3, duox-2, dur-1, dut-1, dvc-1, dve-1, dxbp-1, dyb-1, dyc-1, dyci-1, dyf-1, dyf-11, dyf-17, dyf-18, dyf-19, dyf-2, dyf-4, dyf-5, dyf-6, dyf-7, dylt-2, dylt-3, dyn-1,
dzpr-1, E01G4.3, E01G4.5, E01G4.6, E01G6.1, E02A10.3, E02A10.5, E02C12.10, E02C12.11, E02C12.12, E02C12.6, E02C12.8, E02C12.9, E02D9.1, E02H1.5, E02H1.6, E02H4.2, E02H4.4, E02H4.6, E02H4.8, E02H9.6, E02H9.7, E03H12.9, E03H4.4, E04A4.3,
E04D5.4, E04F6.10, E04F6.12, E04F6.15, E04F6.4, E04F6.8, E04F6.9, eak-4, eak-6, eakr-1, eakr-3, ears-1, ears-2, eas-1, eat-17, eat-18, eat-2, eat-20, eat-3, ebp-2, ech-1.1, ech-2, ech-4, ech-6, ech-8,
ech-9, ecps-1, edc-3, edg-1, eea-1, EEED8.13, EEED8.15, EEED8.18, EEED8.2, EEED8.4, eef-1A.2, eef-1B.1, eef-1B.2, eef-2, eelo-1, eelo-2, efa-6, efhc-1, efk-1, efl-1, efl-3, efn-4, eftu-2, egal-1, EGAP2.2,
EGAP4.1, EGAP9.4, egas-1, egas-4, egc-2, egg-1, egg-2, egg-3, egg-4, egg-5, egg-6, egl-10, egl-13, egl-15, egl-17, egl-18, egl-2, egl-20, egl-21, egl-23, egl-26, egl-3, egl-38, egl-4, egl-43,
egl-44, egl-45, egl-47, egl-9, egli-1, ego-1, egrh-1, egrh-2, ehbp-1, ehn-3, ehs-1, eif-1, eif-1.A, eif-2A, eif-2alpha, eif-2Balpha, eif-2Bbeta, eif-2Bepsilon, eif-2beta, eif-2Bgamma, eif-2D, eif-2gamma, eif-3.C, eif-3.D, eif-3.E,
eif-3.F, eif-3.G, eif-3.H, eif-3.K, eif-6, eipr-1, ekl-1, ekl-7, elac-2, elc-1, elf-1, elk-2, elks-1, ell-1, elli-1, elo-1, elo-2, elo-3, elo-4, elo-6, elo-7, elo-9, elof-1, elp-1, elpc-1,
elpc-2, elpc-3, elpc-4, elt-1, elt-2, elt-3, elt-6, emb-1, emb-27, emb-8, emc-3, emc-5, emc-6, eme-1, emg-1, emr-1, end-1, end-3, endu-1, endu-2, eng-1, enol-1, enpl-1, enpp-1, enri-1,
enri-2, ensa-1, ensh-1, ent-1, ent-2, ent-3, ent-4, ent-5, ent-6, ent-7, enu-3.1, enu-3.2, enu-3.3, enu-3.4, enu-3.5, enu-3.6, eol-1, eor-1, epac-1, epg-3, epg-4, epg-5, epg-6, epg-7, epg-8,
epg-9, epi-1, epic-2, epic-3, eppl-1, eps-8, ept-1, eral-1, ercc-1, erd-2.2, erfa-1, erfa-3, erg-28, ergi-1, erh-2, eri-1, eri-6, eri-7, eri-9, erl-1, erm-1, ero-1, erp-44.1, erp-44.2, erp-44.3,
ess-2, etc-1, etfa-1, etfb-1, etfm-1, ethe-1, ets-10, ets-4, ets-5, ets-6, ets-7, eva-1, evl-14, evl-18, evl-20, exc-1, exc-14, exc-15, exc-6, exc-7, exh-1, exo-1, exo-3, exoc-7, exoc-8,
exos-1, exos-2, exos-3, exos-4.1, exos-4.2, exos-7, exos-8, exp-2, eya-1, eyg-1, F01D4.5, F01D5.1, F01D5.10, F01D5.3, F01D5.5, F01D5.6, F01D5.7, F01E11.3, F01F1.14, F01F1.15, F01F1.2, F01F1.3, F01G10.4, F01G10.5, F01G10.6,
F01G10.9, F01G12.1, F01G4.4, F02A9.1, F02A9.7, F02C12.1, F02C12.2, F02C9.2, F02D10.2, F02D10.3, F02D10.6, F02D8.1, F02D8.4, F02D8.9, F02E8.4, F02E9.1, F02E9.3, F02E9.7, F02H6.2, F02H6.7, F07A11.4, F07B10.4, F07B10.7, F07B7.2, F07B7.8,
F07C3.3, F07C3.9, F07C4.10, F07C4.6, F07C6.2, F07C6.3, F07C6.6, F07D3.3, F07E5.7, F07E5.9, F07F6.8, F07G11.7, F07G6.10, F07G6.2, F07G6.5, F07G6.8, F07H5.10, F07H5.13, F08A7.1, F08A8.5, F08A8.8, F08B12.4, F08B4.3, F08B6.1, F08C6.5,
F08D12.12, F08D12.3, F08F1.4, F08F1.9, F08F3.1, F08F3.6, F08F8.10, F08F8.6, F08F8.7, F08G12.1, F08G12.11, F08G12.3, F08G12.5, F08G2.8, F08G5.3, F08H9.2, F09A5.3, F09B12.3, F09B12.5, F09B12.7, F09B9.4, F09C11.1, F09C12.2, F09C6.11, F09C6.12,
F09C6.13, F09C6.14, F09C6.15, F09C6.16, F09C6.3, F09C8.2, F09E10.1, F09E10.5, F09E10.6, F09E10.7, F09E5.12, F09E5.3, F09E5.8, F09F7.6, F09F9.1, F09F9.3, F09F9.5, F09G2.1, F09G2.2, F09G2.8, F09G8.10, F09G8.5, F09G8.7, F10A3.12, F10A3.16,
F10A3.17, F10A3.4, F10B5.2, F10C1.1, F10C1.3, F10C1.8, F10C2.3, F10C2.5, F10C2.7, F10D11.4, F10D11.5, F10D2.12, F10D2.8, F10D7.4, F10D7.5, F10E7.11, F10E7.2, F10E7.3, F10E7.5, F10E7.6, F10E7.9, F10E9.1, F10E9.10, F10E9.11, F10E9.12,
F10E9.2, F10E9.3, F10E9.4, F10E9.7, F10G2.1, F10G2.2, F10G2.4, F10G2.7, F10G7.12, F10G7.5, F10G7.9, F10G8.2, F10G8.9, F11A1.2, F11A10.5, F11A10.6, F11A5.15, F11A5.16, F11A5.17, F11A5.5, F11A5.6, F11A5.9, F11C1.1, F11C1.4, F11C1.9,
F11C3.1, F11D11.21, F11D11.3, F11D11.6, F11D5.1, F11D5.5, F11D5.6, F11D5.7, F11E6.11, F11E6.6, F11E6.8, F11E6.9, F11G11.13, F11G11.14, F11G11.4, F11G11.5, F12A10.1, F12A10.9, F12D9.2, F12E12.1, F12E12.12, F12E12.2, F12E12.3, F12E12.6, F12F6.1,
F12F6.2, F12F6.8, F13A2.10, F13A2.5, F13A2.6, F13A2.9, F13A7.1, F13A7.11, F13A7.14, F13A7.7, F13B12.1, F13B12.2, F13B12.7, F13B6.1, F13B6.3, F13C5.1, F13C5.2, F13C5.3, F13D11.3, F13D11.4, F13D12.3, F13D12.8, F13E6.1, F13E9.13, F13E9.16,
F13E9.19, F13E9.5, F13E9.9, F13G3.10, F13G3.6, F13G3.7, F13H10.1, F13H10.3, F13H10.6, F13H10.8, F13H10.9, F13H8.1, F13H8.3, F13H8.8, F14B6.2, F14B6.3, F14B6.4, F14B6.6, F14B8.4, F14B8.5, F14B8.6, F14D2.14, F14D2.19, F14D2.5, F14D2.8,
F14D7.1, F14D7.14, F14D7.18, F14D7.2, F14D7.6, F14D7.9, F14E5.8, F14F3.4, F14F3.5, F14F7.4, F14F8.14, F14F9.2, F14F9.4, F14F9.5, F14F9.6, F14F9.8, F14H12.2, F14H12.3, F14H12.6, F14H12.8, F14H3.12, F14H3.15, F14H3.3, F14H3.4, F14H3.6,
F14H3.9, F14H8.8, F15A4.10, F15A4.2, F15A8.1, F15B9.10, F15B9.11, F15B9.6, F15B9.8, F15D3.4, F15D4.5, F15E6.10, F15E6.3, F15E6.5, F15E6.6, F15E6.9, F15G9.1, F15G9.3, F15G9.5, F15G9.6, F15H10.12, F15H10.5, F15H10.8, F15H9.1, F16A11.1,
F16B12.1, F16B12.4, F16B12.5, F16B12.6, F16B12.7, F16B4.2, F16B4.3, F16B4.4, F16B4.5, F16B4.7, F16C3.1, F16C3.2, F16C3.3, F16C3.4, F16D3.6, F16F9.1, F16F9.3, F16F9.4, F16G10.10, F16G10.11, F16G10.14, F16G10.15, F16G10.3, F16G10.5, F16G10.6,
F16G10.8, F16G10.9, F16H6.10, F16H6.4, F16H6.8, F16H6.9, F17A2.13, F17A2.4, F17A9.5, F17B5.1, F17B5.4, F17C11.1, F17C11.11, F17C11.12, F17C11.4, F17C11.6, F17C8.3, F17C8.6, F17C8.7, F17C8.9, F17E5.2, F17E9.15, F17E9.16, F17E9.2, F17E9.3,
F17E9.4, F17H10.1, F17H10.4, F18A1.1, F18A1.7, F18A11.3, F18A12.2, F18C5.10, F18C5.5, F18E2.15, F18E3.10, F18E3.11, F18E3.12, F18E3.13, F18E9.1, F18E9.3, F18E9.4, F18E9.7, F18E9.8, F18G5.6, F18H3.1, F18H3.4, F19B10.1, F19B10.10, F19B10.13,
F19B10.3, F19B10.4, F19B10.5, F19B10.6, F19B2.5, F19B2.6, F19B2.7, F19B6.1, F19B6.3, F19C6.2, F19C6.3, F19C6.4, F19C6.5, F19C7.3, F19C7.4, F19C7.5, F19C7.6, F19D8.2, F19F10.1, F19F10.11, F19F10.8, F19G12.1, F19G12.10, F19G12.11, F19G12.2,
F19G12.3, F19G12.4, F19H6.6, F20A1.2, F20A1.4, F20A1.8, F20B10.3, F20B6.1, F20B6.5, F20B6.6, F20B6.7, F20B6.9, F20C5.5, F20C5.6, F20C5.7, F20D1.3, F20D12.7, F20D6.1, F20D6.11, F20D6.12, F20D6.2, F20D6.5, F20D6.6, F20D6.8, F20D6.9,
F20E11.17, F20E11.18, F20E11.5, F20G2.1, F20G2.2, F20G2.3, F20G2.5, F20G2.6, F20H11.1, F21A3.11, F21A3.3, F21A9.2, F21C10.1, F21C10.10, F21C10.11, F21C10.13, F21C10.3, F21C10.4, F21C10.6, F21C10.7, F21C10.9, F21C3.6, F21C3.7, F21D12.2, F21D12.3,
F21D5.3, F21D5.5, F21D5.6, F21D5.7, F21D9.2, F21D9.3, F21D9.4, F21E9.2, F21E9.6, F21F3.2, F21F3.4, F21F3.7, F21G4.1, F21G4.3, F21G4.5, F21H12.2, F21H12.3, F21H7.12, F21H7.2, F21H7.3, F21H7.5, F22B3.10, F22B3.5, F22B3.7, F22B5.10,
F22B5.4, F22B5.6, F22B7.1, F22B7.9, F22B8.3, F22B8.7, F22E5.11, F22E5.12, F22E5.13, F22E5.2, F22E5.21, F22E5.6, F22E5.7, F22E5.9, F22F1.2, F22F1.3, F22F4.4, F22F4.5, F22F7.7, F22G12.3, F22G12.4, F22H10.2, F22H10.4, F22H10.5, F23A7.1,
F23A7.4, F23A7.5, F23A7.8, F23B12.1, F23B12.4, F23B12.7, F23B2.10, F23C8.1, F23C8.11, F23C8.12, F23C8.7, F23D12.10, F23D12.11, F23D12.2, F23D12.3, F23D12.8, F23F1.2, F23F1.4, F23F1.6, F23F12.12, F23F12.13, F23F12.3, F23H11.4, F23H11.5, F23H12.3,
F23H12.5, F23H12.7, F25A2.1, F25B3.2, F25B4.4, F25B4.7, F25B5.3, F25D1.3, F25E2.2, F25E2.3, F25E5.1, F25E5.16, F25E5.2, F25E5.5, F25E5.9, F25G6.8, F25G6.9, F25H2.12, F25H2.3, F25H2.4, F25H2.7, F25H5.10, F25H5.2, F25H5.7, F25H8.2,
F25H9.2, F25H9.7, F26A1.14, F26A1.3, F26A1.8, F26A1.9, F26A3.5, F26A3.7, F26B1.1, F26B1.5, F26B1.8, F26C11.1, F26C11.3, F26C11.4, F26D10.13, F26D11.1, F26D11.12, F26D11.13, F26D2.10, F26D2.13, F26D2.14, F26D2.15, F26D2.16, F26D2.3, F26E4.2,
F26E4.3, F26E4.4, F26F12.2, F26F12.3, F26F12.5, F26F12.8, F26F2.1, F26F2.10, F26F2.11, F26F2.13, F26F2.2, F26F2.3, F26F2.4, F26F2.5, F26F2.7, F26F2.8, F26F2.9, F26F4.12, F26F4.2, F26F4.6, F26F4.8, F26G1.1, F26G1.10, F26G1.2, F26G1.3,
F26G5.1, F27B3.5, F27B3.6, F27B3.8, F27C1.11, F27C1.2, F27C1.3, F27C1.4, F27C8.2, F27C8.3, F27D4.6, F27D4.8, F27D9.4, F27D9.7, F27E5.5, F27E5.7, F28A10.10, F28A10.2, F28A10.4, F28A10.5, F28A10.7, F28A10.8, F28A10.9, F28B1.2, F28B1.4,
F28B1.5, F28B12.1, F28B12.6, F28B3.10, F28B3.6, F28B4.1, F28C1.1, F28C1.3, F28C10.4, F28C6.10, F28C6.5, F28D1.6, F28E10.1, F28E10.5, F28F5.4, F28F5.6, F28F8.9, F28F9.2, F28F9.3, F28G4.2, F28H1.1, F28H1.5, F28H6.4, F28H6.7, F28H6.8,
F28H7.2, F28H7.3, F28H7.8, F29A7.4, F29B9.1, F29B9.11, F29B9.12, F29B9.5, F29B9.7, F29B9.8, F29C4.4, F29C6.1, F29D10.1, F29D10.2, F29D10.3, F29F11.20, F29G6.1, F29G9.1, F30A10.11, F30A10.13, F30A10.15, F30F8.1, F30F8.10, F30F8.9, F30H5.3,
F31A3.5, F31A9.2, F31B9.2, F31B9.3, F31B9.4, F31D4.2, F31D4.5, F31D4.8, F31D5.2, F31D5.6, F31D5.7, F31E3.12, F31E3.6, F31E8.1, F31E8.4, F31E8.5, F31E9.3, F31E9.6, F31F4.1, F31F7.2, F31F7.3, F32A11.1, F32A7.8, F32B4.1, F32B4.2,
F32B4.5, F32B4.8, F32B5.1, F32B5.2, F32B5.3, F32B5.6, F32B5.7, F32B6.4, F32D8.11, F32D8.13, F32D8.14, F32D8.15, F32D8.2, F32D8.3, F32D8.5, F32D8.7, F32D8.8, F32E10.5, F32E10.8, F32E10.9, F32G8.2, F32G8.3, F32H2.10, F32H2.11, F32H2.7,
F32H2.8, F32H5.1, F33A8.4, F33A8.7, F33C8.2, F33D11.1, F33D11.2, F33D11.6, F33D11.7, F33D4.4, F33D4.6, F33E2.10, F33E2.4, F33E2.5, F33E2.6, F33E2.7, F33G12.3, F33G12.6, F33G12.7, F33H12.1, F33H12.7, F33H2.2, F33H2.3, F34D10.3, F34D10.4,
F34D10.8, F34D6.1, F34H10.1, F34H10.2, F34H10.3, F34H10.4, F35A5.1, F35A5.2, F35A5.5, F35B12.10, F35B12.9, F35B3.1, F35C11.2, F35C11.3, F35C11.4, F35C11.5, F35C11.6, F35C11.7, F35C12.3, F35C5.3, F35C5.4, F35C8.5, F35C8.8, F35C8.9, F35D11.1,
F35D11.3, F35D11.4, F35D2.1, F35D2.2, F35D2.3, F35D2.6, F35E12.10, F35E12.6, F35E12.9, F35E2.2, F35E2.5, F35E2.8, F35E8.1, F35E8.10, F35E8.13, F35E8.4, F35E8.6, F35E8.7, F35E8.9, F35F10.14, F35F10.4, F35F10.5, F35F10.6, F35F10.7, F35F11.2,
F35F11.3, F35G12.5, F35G12.7, F35G2.1, F35H10.10, F35H10.5, F35H10.6, F35H12.5, F35H12.6, F35H8.12, F35H8.2, F36A2.10, F36A2.11, F36A2.7, F36A2.9, F36A4.11, F36A4.2, F36D1.13, F36D1.14, F36D1.5, F36D1.8, F36D1.9, F36D3.1, F36D3.14, F36D3.16,
F36D3.4, F36D3.5, F36D3.8, F36D4.4, F36D4.5, F36F12.4, F36F12.7, F36F2.1, F36F2.2, F36G3.1, F36G3.2, F36G3.3, F36G9.13, F36G9.3, F36G9.7, F36H1.11, F36H1.12, F36H1.3, F36H12.10, F36H12.13, F36H12.14, F36H12.15, F36H12.16, F36H12.17, F36H12.3,
F36H12.4, F36H12.9, F36H2.5, F36H2.6, F36H5.10, F36H5.12, F36H5.4, F36H5.8, F36H5.9, F36H9.2, F36H9.4, F36H9.7, F36H9.8, F37A4.1, F37A4.4, F37A4.5, F37A8.1, F37A8.2, F37A8.5, F37B12.1, F37B4.14, F37C12.14, F37C4.4, F37C4.5, F37C4.6,
F37D6.3, F37D6.4, F37H8.2, F37H8.5, F38A1.11, F38A1.13, F38A1.15, F38A1.6, F38A1.9, F38A5.6, F38A5.8, F38A6.4, F38B2.2, F38B2.3, F38B2.6, F38B6.2, F38B6.4, F38B6.7, F38B6.8, F38B7.10, F38B7.2, F38B7.3, F38C2.1, F38C2.4, F38E1.11,
F38E1.3, F38E1.6, F38E11.6, F38E11.9, F38E9.1, F38G1.3, F38H12.5, F38H4.3, F38H4.4, F38H4.6, F39B2.3, F39B2.5, F39C12.1, F39D8.3, F39E9.7, F39F10.2, F39F10.3, F39F10.4, F39G3.3, F39G3.4, F39H11.1, F39H12.1, F39H12.3, F40A3.1, F40A3.2,
F40A3.3, F40A3.7, F40B5.2, F40C5.1, F40D4.12, F40E10.5, F40E12.2, F40E3.3, F40E3.5, F40E3.6, F40F11.3, F40F4.7, F40F8.1, F40F8.11, F40F8.12, F40F8.3, F40F8.5, F40G12.11, F40G12.4, F40G12.5, F40G12.6, F40G12.7, F40G12.9, F40G9.12, F40G9.15,
F40G9.19, F40G9.5, F40G9.6, F40G9.7, F40G9.8, F40G9.9, F40H3.1, F40H3.6, F40H6.5, F41B4.1, F41B4.3, F41B5.1, F41C3.11, F41C3.6, F41C3.7, F41C3.8, F41C6.2, F41C6.3, F41C6.6, F41C6.7, F41D3.7, F41D3.8, F41D3.9, F41D9.2, F41E6.1,
F41E6.12, F41E6.15, F41E6.5, F41E6.7, F41E6.8, F41E7.2, F41E7.6, F41E7.9, F41F3.1, F41G3.10, F41G3.19, F41G3.21, F41G3.3, F41G3.6, F41G4.4, F41G4.7, F41H10.12, F41H10.3, F41H10.4, F41H10.5, F41H10.9, F41H8.1, F42A10.6, F42A10.9, F42A6.5,
F42A8.1, F42A9.11, F42A9.6, F42A9.8, F42A9.9, F42C5.3, F42C5.4, F42C5.5, F42C5.6, F42F12.11, F42F12.14, F42F12.4, F42G10.1, F42G2.2, F42G2.5, F42G2.7, F42G4.2, F42G4.6, F42G4.7, F42G8.8, F42H10.2, F42H10.3, F43C1.5, F43C1.7, F43C11.2,
F43C11.7, F43C11.8, F43E2.1, F43E2.11, F43E2.9, F43G6.16, F43G6.17, F43G6.4, F43G6.7, F43G9.13, F43H9.3, F43H9.4, F44A2.3, F44A2.7, F44A6.3, F44A6.4, F44A6.5, F44B9.10, F44B9.2, F44B9.9, F44D12.10, F44D12.19, F44D12.2, F44D12.6, F44D12.8,
F44E2.10, F44E2.3, F44E2.6, F44E2.7, F44E2.9, F44E5.2, F44E5.4, F44E5.5, F44E7.3, F44E7.7, F44E7.9, F44F4.10, F44F4.15, F44F4.3, F44F4.9, F44G3.7, F44G4.1, F44G4.3, F44G4.5, F44G4.6, F45D11.1, F45D11.14, F45D11.15, F45D11.16, F45D3.1,
F45D3.2, F45D3.3, F45E1.1, F45E1.2, F45E1.4, F45E1.5, F45E12.5, F45E12.6, F45E4.18, F45F2.10, F45F2.9, F45G2.7, F45H10.2, F45H10.5, F46A8.3, F46A8.4, F46A8.5, F46A8.6, F46A9.1, F46A9.2, F46B3.14, F46B3.15, F46B3.9, F46B6.10, F46B6.13,
F46B6.5, F46B6.6, F46B6.9, F46C3.2, F46C3.7, F46C5.10, F46C5.2, F46C5.4, F46C5.6, F46C5.7, F46C8.1, F46C8.3, F46C8.8, F46E10.18, F46E10.2, F46E10.3, F46F11.11, F46F11.7, F46F11.8, F46F2.3, F46F2.4, F46F2.5, F46F3.3, F46F5.1, F46F5.10,
F46F5.13, F46F5.15, F46F5.16, F46F5.4, F46F5.5, F46G10.1, F46G10.4, F46G11.4, F46G11.6, F46H5.3, F46H5.4, F46H5.5, F46H6.5, F47B10.4, F47B10.5, F47B10.6, F47B3.1, F47B3.2, F47B3.3, F47B3.5, F47B3.6, F47B3.7, F47B7.2, F47B7.3, F47B7.5,
F47B8.1, F47B8.14, F47B8.18, F47B8.2, F47B8.5, F47B8.8, F47C12.1, F47C12.11, F47C12.12, F47C12.6, F47D12.6, F47D12.7, F47D12.9, F47D2.11, F47E1.17, F47E1.2, F47E1.4, F47E1.5, F47F2.3, F47F6.4, F47G3.1, F47G3.3, F47G3.4, F47G6.3, F47G9.4,
F47G9.6, F47H4.2, F48A11.2, F48A9.1, F48B9.1, F48B9.3, F48C1.11, F48C1.3, F48C1.5, F48C1.8, F48C5.2, F48D6.4, F48E3.6, F48E3.9, F48E8.3, F48E8.4, F48E8.8, F48F5.6, F48F7.3, F48F7.5, F48F7.6, F48G7.10, F48G7.12, F48G7.13, F48G7.4,
F48G7.5, F48G7.7, F48G7.8, F48G7.9, F49B2.6, F49C12.1, F49C12.11, F49C12.15, F49C12.2, F49C12.4, F49C12.7, F49C12.9, F49C5.10, F49C5.12, F49C5.3, F49C5.5, F49C5.7, F49D11.11, F49D11.2, F49D11.3, F49D11.6, F49E10.4, F49E11.2, F49E11.7, F49E11.8,
F49E12.10, F49E12.12, F49E12.7, F49E2.2, F49E2.5, F49F1.10, F49F1.14, F49F1.5, F49F1.7, F49F1.8, F49F1.9, F49H12.2, F49H12.3, F49H12.4, F49H12.7, F49H6.12, F49H6.15, F49H6.17, F49H6.5, F49H6.8, F52A8.1, F52A8.3, F52B10.3, F52B11.2, F52B5.2,
F52C12.6, F52C6.12, F52C6.13, F52C6.14, F52C6.2, F52C6.3, F52C6.4, F52C9.3, F52C9.5, F52D1.2, F52D10.2, F52D2.12, F52E1.14, F52E1.2, F52E1.3, F52E1.5, F52E10.4, F52E4.5, F52G2.3, F52G3.1, F52G3.3, F52G3.5, F52H2.1, F52H2.3, F52H2.5,
F52H3.6, F53A2.11, F53A2.3, F53A2.9, F53A3.1, F53A9.1, F53A9.3, F53A9.6, F53A9.7, F53A9.8, F53B1.2, F53B1.3, F53B1.9, F53B2.1, F53B3.3, F53B6.5, F53B7.4, F53C11.5, F53C3.11, F53C3.3, F53C3.4, F53C3.5, F53C3.6, F53C3.7, F53C3.8,
F53E10.1, F53E10.3, F53E10.5, F53E10.6, F53E4.1, F53E4.2, F53F1.4, F53F1.6, F53F10.1, F53F4.12, F53F4.15, F53F4.18, F53F4.2, F53F4.4, F53F4.7, F53F8.5, F53F8.6, F53G12.11, F53G12.4, F53G12.8, F53G12.9, F53G2.2, F53G2.3, F53G2.8, F53H1.3,
F53H1.4, F53H2.1, F53H2.3, F53H4.4, F53H8.3, F54A3.2, F54B11.11, F54B11.5, F54B11.7, F54B3.1, F54B3.2, F54B3.4, F54B8.4, F54C1.1, F54C1.6, F54C1.8, F54C4.4, F54C8.1, F54C8.6, F54C8.7, F54C9.14, F54C9.3, F54C9.7, F54C9.9, F54D1.1,
F54D1.6, F54D10.5, F54D11.3, F54D11.4, F54D12.1, F54D12.11, F54D12.4, F54D12.8, F54D5.15, F54D5.17, F54D5.2, F54D5.23, F54D5.3, F54D5.4, F54D5.7, F54D5.9, F54D8.6, F54E12.2, F54E2.4, F54E4.3, F54E7.6, F54E7.9, F54F12.2, F54F2.6, F54F2.9,
F54F7.10, F54F7.2, F54F7.3, F54F7.6, F54F7.8, F54F7.9, F54G2.2, F54H12.2, F54H12.7, F54H12.8, F54H5.2, F54H5.3, F54H5.5, F55A11.1, F55A11.4, F55A11.6, F55A11.7, F55A11.8, F55A12.2, F55A12.5, F55A12.6, F55A4.4, F55A4.7, F55B11.2, F55B11.3,
F55B11.4, F55B12.10, F55B12.2, F55C10.5, F55C12.6, F55C5.10, F55C9.11, F55C9.15, F55C9.5, F55D1.1, F55D10.4, F55D12.1, F55D12.2, F55D12.5, F55D12.6, F55E10.1, F55E10.2, F55E10.5, F55F1.2, F55F10.1, F55F3.4, F55F8.2, F55F8.7, F55F8.8, F55G1.1,
F55G1.7, F55G11.10, F55G11.6, F55G11.7, F55G11.8, F55G7.1, F55G7.4, F55G7.5, F55H12.2, F55H12.3, F55H12.7, F55H2.5, F55H2.7, F55H2.8, F56A11.4, F56A11.5, F56A11.6, F56A11.7, F56A4.11, F56A4.3, F56A4.4, F56A4.5, F56A4.6, F56A6.5, F56A8.3,
F56A8.4, F56A8.9, F56B3.4, F56B6.6, F56C11.3, F56C3.10, F56C3.4, F56C3.8, F56C3.9, F56C4.1, F56C4.2, F56C4.4, F56C9.10, F56C9.3, F56C9.6, F56C9.8, F56D1.1, F56D2.2, F56D2.3, F56D2.5, F56D3.1, F56D5.2, F56D5.3, F56D5.6, F56D5.9,
F56D6.11, F56D6.14, F56D6.6, F56D6.8, F56F10.2, F56F11.1, F56F11.4, F56F4.4, F56F4.8, F56G4.6, F56H1.10, F56H1.3, F56H11.2, F56H11.6, F56H6.13, F56H6.2, F56H6.3, F56H6.4, F56H6.7, F56H6.9, F56H9.2, F56H9.6, F56H9.8, F57A8.6, F57B1.1,
F57B1.5, F57B1.6, F57B10.8, F57B7.2, F57B9.8, F57C12.2, F57C12.6, F57C2.4, F57C2.5, F57C7.4, F57C9.4, F57E7.2, F57E7.4, F57F4.2, F57G12.1, F57G12.2, F57G4.1, F57G8.7, F57G9.3, F57G9.7, F57H12.5, F58A3.3, F58A3.4, F58A4.2, F58A4.6,
F58A6.1, F58A6.2, F58A6.5, F58B3.4, F58B3.6, F58B4.2, F58B4.6, F58B4.7, F58D12.1, F58D12.5, F58D2.4, F58D2.5, F58D5.3, F58D5.5, F58E2.2, F58E2.5, F58E6.11, F58E6.13, F58E6.5, F58F12.1, F58F12.2, F58F12.3, F58F6.3, F58F6.5, F58F9.10,
F58F9.11, F58F9.3, F58F9.4, F58F9.6, F58F9.8, F58F9.9, F58G1.2, F58G1.3, F58G1.7, F58G1.8, F58G1.9, F58G11.4, F58G6.3, F58G6.7, F58H1.2, F58H1.5, F58H1.6, F58H1.8, F58H10.1, F59A1.12, F59A1.13, F59A1.15, F59A1.6, F59A2.2, F59A3.10,
F59A3.12, F59A3.13, F59A3.2, F59A3.8, F59A6.10, F59A6.11, F59A6.12, F59A6.3, F59A7.11, F59A7.12, F59A7.5, F59A7.7, F59B1.10, F59B1.2, F59B1.6, F59B1.8, F59B10.2, F59B10.3, F59B10.4, F59B10.5, F59B10.6, F59B2.12, F59B2.14, F59B2.3, F59B2.8,
F59C6.12, F59C6.3, F59D12.2, F59D12.3, F59D12.5, F59D6.1, F59E11.2, F59E11.5, F59E11.6, F59E11.7, F59E12.6, F59E12.8, F59F3.6, F59F4.3, F59F5.3, F59F5.4, F59F5.5, F59H6.2, faah-1, faah-2, faah-5, fah-1, fahd-1, famh-136, famh-161,
fan-1, far-1, far-3, far-4, far-5, far-7, far-8, fard-1, farl-11, fars-1, fars-2, fars-3, fask-1, fasn-1, fat-1, fat-2, fat-3, fat-4, fat-5, fat-6, fat-7, fax-1, fbf-1, fbf-2, fbl-1,
fbn-1, fbp-1, fbxa-1, fbxa-101, fbxa-103, fbxa-104, fbxa-105, fbxa-107, fbxa-111, fbxa-112, fbxa-113, fbxa-114, fbxa-115, fbxa-116, fbxa-118, fbxa-120, fbxa-131, fbxa-134, fbxa-135, fbxa-136, fbxa-139, fbxa-140, fbxa-143, fbxa-147, fbxa-148,
fbxa-150, fbxa-151, fbxa-153, fbxa-154, fbxa-155, fbxa-156, fbxa-157, fbxa-158, fbxa-159, fbxa-16, fbxa-160, fbxa-161, fbxa-162, fbxa-163, fbxa-164, fbxa-167, fbxa-168, fbxa-169, fbxa-170, fbxa-171, fbxa-172, fbxa-174, fbxa-176, fbxa-178, fbxa-179,
fbxa-18, fbxa-183, fbxa-184, fbxa-185, fbxa-190, fbxa-195, fbxa-196, fbxa-197, fbxa-199, fbxa-2, fbxa-200, fbxa-203, fbxa-21, fbxa-210, fbxa-213, fbxa-214, fbxa-215, fbxa-216, fbxa-218, fbxa-219, fbxa-221, fbxa-222, fbxa-24, fbxa-25, fbxa-26,
fbxa-27, fbxa-28, fbxa-29, fbxa-3, fbxa-30, fbxa-31, fbxa-32, fbxa-35, fbxa-36, fbxa-40, fbxa-41, fbxa-43, fbxa-44, fbxa-45, fbxa-46, fbxa-47, fbxa-48, fbxa-50, fbxa-51, fbxa-52, fbxa-53, fbxa-60, fbxa-62, fbxa-63, fbxa-65,
fbxa-66, fbxa-71, fbxa-72, fbxa-73, fbxa-75, fbxa-76, fbxa-77, fbxa-78, fbxa-79, fbxa-8, fbxa-81, fbxa-82, fbxa-83, fbxa-84, fbxa-85, fbxa-86, fbxa-88, fbxa-89, fbxa-9, fbxa-90, fbxa-91, fbxa-92, fbxa-94, fbxa-95, fbxa-97,
fbxa-98, fbxa-99, fbxb-10, fbxb-101, fbxb-102, fbxb-103, fbxb-106, fbxb-108, fbxb-11, fbxb-111, fbxb-112, fbxb-114, fbxb-119, fbxb-15, fbxb-16, fbxb-19, fbxb-2, fbxb-21, fbxb-24, fbxb-28, fbxb-29, fbxb-31, fbxb-32, fbxb-33, fbxb-34,
fbxb-36, fbxb-37, fbxb-41, fbxb-42, fbxb-43, fbxb-46, fbxb-47, fbxb-48, fbxb-5, fbxb-50, fbxb-53, fbxb-55, fbxb-59, fbxb-6, fbxb-60, fbxb-61, fbxb-62, fbxb-63, fbxb-66, fbxb-67, fbxb-68, fbxb-7, fbxb-70, fbxb-71, fbxb-72,
fbxb-74, fbxb-75, fbxb-76, fbxb-78, fbxb-79, fbxb-8, fbxb-81, fbxb-83, fbxb-84, fbxb-85, fbxb-86, fbxb-90, fbxb-91, fbxb-92, fbxb-95, fbxb-99, fbxc-1, fbxc-10, fbxc-11, fbxc-12, fbxc-16, fbxc-18, fbxc-2, fbxc-20, fbxc-21,
fbxc-22, fbxc-23, fbxc-28, fbxc-29, fbxc-3, fbxc-30, fbxc-32, fbxc-33, fbxc-35, fbxc-36, fbxc-37, fbxc-38, fbxc-39, fbxc-4, fbxc-42, fbxc-49, fbxc-5, fbxc-51, fbxc-52, fbxc-53, fbxc-55, fbxc-58, fbxc-8, fbxc-9, fbxl-2,
fbxl-3, fbxl-4, fbxl-5, fce-1, fcho-1, fdgt-2, fdr-1, fecl-1, feh-1, fem-1, fem-2, fem-3, fer-1, ferl-1, fhip-1, fib-1, fic-1, fig-1, figl-1, figo-1, fil-1, fip-1, fip-2, fip-4, fip-5,
fipr-1, fipr-11, fipr-12, fipr-13, fipr-14, fipr-15, fipr-16, fipr-17, fipr-2, fipr-20, fipr-21, fipr-22, fipr-23, fipr-24, fipr-25, fipr-26, fipr-27, fipr-28, fipr-29, fipr-3, fipr-5, fipr-6, fipr-8, fipr-9, fis-1,
fis-2, fitm-2, fkb-1, fkb-2, fkb-6, fkb-7, fkb-8, fkh-10, fkh-3, fkh-4, fkh-5, fkh-6, fkh-7, flad-1, flap-1, flcn-1, flh-2, flh-3, fln-2, flor-1, flp-1, flp-10, flp-13, flp-14, flp-19,
flp-20, flp-22, flp-23, flp-25, flp-26, flp-3, flp-32, flp-33, flp-4, flp-6, flp-7, flp-8, flr-1, flwr-1, fmil-1, fmo-2, fmo-4, fnci-1, fncm-1, fntb-1, fog-1, fog-2, fog-3, folr-1, folt-1,
folt-2, folt-3, fpn-1.1, fpn-1.2, frg-1, frm-1, frm-10, frm-2, frm-3, frm-5.2, frm-7, frpr-1, frpr-10, frpr-11, frpr-12, frpr-13, frpr-14, frpr-15, frpr-16, frpr-17, frpr-18, frpr-2, frpr-21, frpr-3, frpr-4,
frpr-6, frpr-7, frpr-8, frpr-9, fshr-1, fsn-1, ftn-2, fubl-1, fubl-3, fubl-4, fum-1, fut-1, fut-4, fut-6, fut-8, fzr-1, fzy-1, gab-1, gad-1, gadr-1, gadr-2, gadr-3, gadr-4, gadr-5, gale-1,
galt-1, gana-1, gap-1, gap-2, gap-3, gar-2, gar-3, garr-1, gars-1, gas-1, gasr-8, gba-1, gba-3, gbh-1, gbh-2, gcc-1, gck-1, gck-2, gck-4, gclm-1, gcn-1, gcn-2, gcna-1, gcp-2.1, gcp-2.2
